# prothoracic tibial sense organ

Organism: Drosophila melanogaster
Source: Alliance of Genome Resources curated wild-type expression

An oval sense organ in the dorsal, proximal prothoracic tibia. It is composed of 4 sensilla campaniform.

Genes expressed here (1):
- dsx (doublesex): (adult stage, in situ reporter) PMID:24991959

Identifier: FBbt:00014280
Parent terms: is a prothoracic leg sensillum; is a external sensillum; part of prothoracic tibia
